HCC44 LUNG TenPx21
Homo sapiens, Enrichr library CCLE Proteomics 2020

Set type: proteins with high abundance in a cell line or tissue by mass spectrometry
Resource: https://portals.broadinstitute.org/ccle

Genes (353):
ABRAXAS1, ACP6, ACTN2, ADGRE5, ADRM1, ALG11, ANKRD26, ANTXR2, ARFGAP1, ASPNAT, ATAD3A, ATAD3B, ATAD3C, ATF4, ATRIP, B4GALNT2, B4GALT6, B9D1, BACC1, BAP18, BCCIP, BICDL1, BYSL, C18ORF21, CCDC15,
CCNL2, CD37, CD74, CD99L2, CDA, CDK11A, CDK11B, CEBPZ, CEP85L, CEP95, CERCAM, CFB, CHRDL2, CHST7, CLASRP, CLGN, CLK4, CLPTM1L, CMSS1, CNN2, COL6A5, COX11, COXFA4L3, CSAD, CST7,
CTAGE1, CWC25, CXCL5, CYBA, DAGLB, DAXX, DCAF13, DDX46, DDX52, DDX55, DERL2, DHX33, DIPK1B, DIS3, DKC1, DNAH9, DNAJB9, DNAJC1, DNAJC11, DNTTIP2, DPCD, DXO, EGR1, EIF5, EIF6,
ELK4, EMG1, EPN1, ERAP2, ERCC2, ERN1, ERRFI1, ESF1, EXOSC1, EXOSC2, EXOSC3, EXOSC5, EXOSC8, EXOSC9, FAM184B, FAM50B, FBN3, FCF1, FIG4, FKRP, FLT1, FMNL1, FOSL1, FOSL2, FRA10AC1,
FRMD3, GALNT11, GBP1, GFPT2, GIMAP2, GLT8D2, GNL3, GPANK1, GPBP1, GRAMD1B, GREM1, GSDME, GTF2F1, GTF2F2, GUF1, HEATR1, HEG1, HMGA1, ICAM1, ICMT, IGFN1, IMP4, INSM1, IQCE, IQCN,
IRAK3, IRF9, ISG20L2, ITGB2, ITIH4, JCAD, KATNB1, KCNAB2, KCNB2, KCNH7, KDM7A, KLF16, KLHL4, KLHL8, KPNA3, L3HYPDH, LACTB, LAMB4, LAS1L, LIAS, LPXN, LRCH1, LSM12, LTBP4, LURAP1L,
LYAR, MAFK, MELTF, MICAL2, MKNK1, MOCOS, MOGS, MPHOSPH10, MTMR4, MTRES1, MTTP, MYC, MYRF, NAMPT, NAT9, NCF2, NEB, NFKB2, NHERF2, NKRF, NKX3-1, NLE1, NOC2L, NOC3L, NOC4L,
NOL11, NOL6, NOL7, NOL8, NOM1, NOP14, NOP16, NOP58, NOP9, NPC1, NPHP4, NPR3, NSUN2, NUP210, OPA3, ORC3, OSBPL6, OTULIN, PAK1IP1, PCID2, PDCD11, PDCD1LG2, PDLIM7, PIEZO1, PIGL,
PLA2G4F, PLD1, PNKP, PNO1, PPRC1, PPWD1, PRLR, PRMT1, PROSER2, PSMA6, PSMB10, PSMB4, PSMB8, PSMC2, PTBP1, PTGES, PTGS2, PTPN2, PWP2, PXYLP1, QKI, QPCTL, RAB34, RAC2, RADX,
RBKS, RBMY1B, RCL1, RCN3, REXO4, RGMB, RGS17, RGS20, RING1, RNF166, RNF5, RPL11, RPL12, RPL37, RPS19BP1, RRP1, RRP1B, RRP9, RRS1, RSL24D1, RUNX2, SACK1G, SAMD11, SCUBE2, SDHA,
SEH1L, SELENOK, SERPINB8, SHISA2, SHKBP1, SIPA1L1, SIRT6, SLC16A3, SLC25A15, SLC2A12, SLC35F5, SLC39A4, SLC43A3, SLC45A2, SLC46A3, SLC4A4, SLC7A1, SLCO2A1, SLFN5, SMC1B, SMOX, SMPD2, SPATA13, SRFBP1, SSR1,
SSR3, SSR4, STX11, SYCE1, TADA2B, TAF12, TAF1D, TANGO6, TASP1, TBCCD1, TBL3, TCEA2, TDP2, TDRD1, TELO2, TFB1M, TGFB1, THOC1, THOC5, TIMCC, TMCO6, TMEM147, TMEM33, TNFRSF10B, TOPAZ1,
TPCN1, TRABD, TRAF1, TRIM65, TRIP13, TRMT5, TRPC1, TSLIG3A, TUBA8, TXLNB, UBE2J2, UBLCP1, URB1, URB2, USP10, USP36, USP9Y, UTP14A, UTP15, UTP18, UTP4, UTP6, WBP4, WDR25, WDR3,
WDR36, WDR4, WDR43, WDR75, WDR89, XPO4, XRCC4, YIF1A, ZBTB24, ZBTB45, ZC3HAV1, ZCCHC9, ZDHHC6, ZFP64, ZMIZ2, ZNF121, ZNF146, ZNF276, ZNF280C, ZNF35, ZNF484, ZNF568, ZNF598, ZNF622, ZNF658,
ZNF813, ZNF821, ZRANB2
